Organism: Homo sapiens
Source: Enrichr library Orphanet Augmented 2021
Set type: genes associated with a disease
Resource: http://www.orphadata.org/

Genes (101):
FOXRED2, MLST8, CS, PPP5C, MRPL37, DHCR7, DNAAF5, CYC1, TRAP1, CHCHD6, PELP1, MRPL12, TMEM201, FASN, PPP2R1A, UNG, NDUFV1, MRPL4, PACSIN3, SARS2, MACROD1, SLC29A2, PHB1, TUFM, EIF4G1,
SLC25A10, HSPA9, PKMYT1, MDH2, RAC3, SLC33A2, FARSA, PTPA, VDAC1, BCAT2, CCT3, SCD, NCKIPSD, PKM, ERCC2, TUBG1, PAQR4, HSPD1, SLC25A23, ANKRD13B, ENO1, ACOT7, SCARB1, NOC2L, LONP1,
VARS1, PAICS, GAPDH, UCK2, MCM4, STIP1, MRPS2, BOP1, POLD2, LRRC20, USP5, MYBBP1A, RUVBL2, GCAT, NUDT8, PYCR1, MECR, AARS1, PPFIA3, NECAB3, PRMT1, AKAP1, THOP1, B4GALT2, AHCY,
FKBP4, LDHA, TTLL12, EEF1A2, NR2F6, NME1, TEDC2, GOT2, RECQL4, DHCR24, PLK1, MAPK12, DNAJA3, TOMM40, CLUH, HSP90AB1, CCT7, MTHFD1, PGAM1, MANEAL, TRIM28, TPI1, GPI, SLC29A1, ALDOA,
CAD

Gene list: Hemolytic anemia due to glucophosphate isomerase deficiency ORPHA:712
